Organism: Rattus norvegicus
Source: miEAA, miRBase Seed family mature

microRNAs (1):
rno-miR-9b-5p

microRNA set: UCGGUUA
